fenoldopam
Homo sapiens, DrugCentral

Targets (9):
- ADRA1B (adrenoceptor alpha 1B): pKd 5.3; gpcr
- ADRA1D (adrenoceptor alpha 1D): pKd 5.3; gpcr
- DRD1 (dopamine receptor D1): agonist; mechanism of action; pKd 7.55; gpcr
- GFER (growth factor, augmenter of liver regeneration): pAC50 5.86; enzyme
- DRD5 (dopamine receptor D5): pKi 6.96; gpcr
- ADRA1A (adrenoceptor alpha 1A): pKd 5.3; gpcr
- DRD4 (dopamine receptor D4): agonist; pKi 6.5; gpcr
- DRD2 (dopamine receptor D2): pKi 6.09; gpcr
- KDM4E (lysine demethylase 4E): pKi 5.72; enzyme
